PL-21
Homo sapiens, Harmonizome dataset COSMIC Cell Line Gene Mutation Profiles

cell line derived from haematopoietic_and_lymphoid_tissue (Cancer Cell Line Encyclopedia)

Set type: cell line
Association: gene-cell line associations by mutation of gene in cell line
Measurement: gene mutation by data aggregation

Genes (558):
IL17D, TANC1, SETD7, ZNF638, GRIN2B, CDYL2, TNFSF4, GLIS3, KIAA2013, BCAR3, CYP4V2, IGSF6, FCER1G, MTCL1, GDF5, ULK1, BICRAL, LRP1B, MTHFSD, GOLGA6C, TNIK, BIRC3, ZBTB12, NR2E3, SLC1A4,
SI, WDR7, NOL7, ATP8A2, SMC2, NBAS, KIAA1671, CBX7, OR51G1, GGTLC1, ZFYVE16, GNE, FGD2, TARS1, KLC3, SLC10A6, AKAP1, P2RX2, TNXB, COL1A2, DAGLB, COL12A1, BAZ1B, FARP1, ANPEP,
RASA3, STAB1, ITIH1, GARIN3, PLEKHG3, CMPK1, ATXN7L1, GRIP1, PHC1, EPS8L1, RAPGEF4, EEF1A2, COL28A1, POSTN, TRIM51, SRRM2, RHPN2, WDR90, TDRD12, AOAH, MUCL3, CHP2, NDUFS1, LRRC43, DYNC2H1,
ABCB10, MGAM, GRID2IP, PGM1, LMF2, C2CD3, ENPP1, TRPM4, CCNB3, FZD1, MUC2, EYA3, PAMR1, SIRPD, SPTBN4, GGT5, PCDHA7, PLAT, GCKR, AHCTF1, ZNF354B, HLA-C, GNAS, GABRD, ALOX12B,
SYCP1, CCND2, SPTA1, PRDM13, DHFR2, CRISP2, SPTB, SEMA3G, GNL2, BMP10, AFF2, PTPRT, DSCR8, PCDH9, PARP2, EFNB2, TIPE2, AGO1, CYP3A7, ANKRD42, DMKN, BCLAF1, LGALS1, INTS1, VPS13C,
AQP2, CRYBG2, RYR1, ATP5ME, TBC1D14, COL6A6, PNPLA4, NUDT15, ALPK2, SAMD9L, OR8K1, HYDIN, DSG2, JAKMIP1, FRAS1, CWC22, TET1, CD93, ADAMTSL2, MST1R, OR2T2, ANKRD62, PPP1R21, TRAPPC3, LMOD1,
FMO3, ATAD3B, SPATA31D4, MACF1, CLEC4A, MAST4, EFCAB6, ZNF462, SLC25A39, ZNF318, EHMT1, COL6A5, OR6C68, HS1BP3, COX15, AMPH, NHSL3, PTMA, KCNA4, KIF21A, RYR3, IQGAP3, TBC1D2, ADAMTSL1, ITSN2,
PDZD8, SNX32, PI4KA, ZBTB7B, DNAI1, RASL11B, ORC3, NRROS, GLS, CDK18, IDE, TRIM49B, GLI3, RFX2, RAPSN, ZNF770, CCDC66, BCR, CACNA1G, ATAD5, DHDDS, LRRC63, CCDC97, TGFB3, OPRD1,
KDM3B, RPGRIP1, STEAP3, MARCHF3, STON2, SGIP1, MAP3K19, HPCAL1, SYNGAP1, CXCL1, NOLC1, ELOVL4, ALDH8A1, POTED, CNN1, PLEKHA1, LDB3, USP2, H3-4, CDHR2, ITM2C, FBLN1, WASHC4, SYNE3, FGGY,
GPR179, SULT1C2, SLC5A8, ERICH1, FSTL5, FAM107B, COL4A1, XK, ABCA8, MUC17, TTLL6, POMZP3, FOSB, LOXHD1, KRTAP10-7, FSCB, MFGE8, RICTOR, LCP1, C8G, SLC35H1, NSUN5, ZFHX3, IFI44L, H4C11,
SLC30A6, CRIPAK, KLHDC8A, CD1D, OR1Q1, NKX1-1, SLITRK6, SYCE2, PLCD4, ZNF292, TBCB, MUC4, PTBP2, ADGRV1, NGFR, SERPINC1, PCDHA9, ABCC6, MCM8, TRIML1, ANKRD36, ZFC3H1, ZIM2, PDS5B, NOP58,
ZNF253, PCDHA6, ITGA7, TUBB8, CDH7, RC3H2, FCGBP, PAK1, PCDH7, PAPPA2, SAC3D1, ZP3, RBM7, CPAP, PARP14, HNRNPA2B1, TMEM95, ASXL1, HNRNPM, PCDHB2, PPFIA3, OLFM1, ARHGAP36, CDH23, SPDYE1,
MICB, UNC80, PRODH, PAN3, FLG, OR8U3, KIF26A, BAIAP3, PHRF1, ANKS1B, PCDH15, ECEL1, MTUS2, ANKRD30B, MCU, PGK2, SLC25A52, WDR27, URB1, AADACL3, DDX25, LRP5, DNM2, UBR2, CGN,
MROH2B, ZNF93, PAX6, ITGAV, TAP2, IWS1, PARP12, SERINC4, ZNF98, PCDHA12, RHBDL3, CHRNB3, SLIT2, OSGIN2, LCA5L, ZNF597, DUOX2, FUCA2, LRRN4, FLT3, CDK8, H3C11, SGCE, MDFIC, NHSL1,
PTPN14, PAQR3, KHNYN, TRIM40, TBX4, EML2, H2AC15, GFM1, PRR12, MCM9, TBX5, TBC1D9, RPIA, CDKN1B, RIPK4, SLC35F3, PSG1, BOC, ENTREP2, RPL22, ADAMTS6, KIF2B, SMARCC1, MSN, MYOCD,
CYP4F22, LAMB1, NUDCD1, PKD1L1, ZSCAN5DP, SP100, RSPH1, NBEA, GDF5-AS1, DOCK1, GUCY2C, TMEM150C, OTOS, LINGO4, MYH14, TMEM176B, CCNQ, APOBEC3B, SH3RF2, PLCE1, STAC3, SCLT1, DECR1, AP2M1, OR5H15,
NFE2L3, IL21R, SAMD8, VEZT, FNDC3A, DUOX1, ZBTB7A, ZNF485, NOTUM, CRYBA2, DGKB, CMYA5, MIF, LRRC37B, MYO6, DOK1, RELB, KLF14, SPATA31D1, DAZL, WNK2, SLC25A40, CHERP, FRYL, DEPTOR,
MYC, GBP5, SIGLEC1, NUP107, PDLIM5, SGSH, KIF4B, NCAPH2, CIITA, TNNI3K, POP7, EXOC3, TAC3, ELMOD1, KIFC2, KMT2C, AKAP13, HRNR, MADD, DNMT3L, ADAM29, DLX3, RAB37, KCNG1, LTF,
SNX19, ARHGAP22, ALDH9A1, DACH1, SERPINB9, RAPGEF2, PELP1, ASB10, TLR5, SLC25A53, FAM90A20, ECT2L, TNPO2, HTR3D, GTSE1, TRPM5, MYO5B, SBNO1, CD163L1, ZNF284, DOCK7, USP1, PLEKHM2, TRIM48, PCSK6,
GOLGA8H, STARD9, IBTK, KCNB1, WDR31, PPARA, SLC22A8, HTT, ABHD8, ESCO1, ZWILCH, HEATR5B, DNAJB8, HLA-B, MDN1, ZNF564, PEG3, MAN2A1, P2RY11, RELA, OBSCN, OLIG2, SNPH, GBA1LP, RAB3GAP1,
KRAS, TXNIP, DGAT1, FER1L6, SNTG2, CFHR5, GATAD2A, FLNC, MPPE1, ACAN, FHIT, SH2D4B, PNLDC1, ACAD8, SLC27A5, TP53, CASQ1, DEFB132, OR4A16, VPS18, MAD2L2, LAMA5, MTMR14, TPCN2, SEC14L6,
HDAC11, CWH43, EZH2, KCNH8, GSE1, HCN4, TNC, SIDT1, CAPN11, ATMIN, MPHOSPH10, SPEF2, DNAH2, CNOT1, ZNF492, SPRR4, PPAN-P2RY11, TEKT4, ZNF655, SLC38A11, ZBTB7C, SCUBE2, LRRC47, COL18A1, DCAF5,
CCDC110, ZFHX4, ITGB6, OR4K1, MPL, TKT, MCF2L, SLC9A9
